Proneural cell, Brain, Glioma
Mus musculus, CellMarker 2.0

Papers: NF1 regulates mesenchymal glioblastoma plasticity and aggressiveness through the AP-1 transcription factor FOSL1. eLife 2021 (PMID 34399888)
Tissue: Brain
Condition: Glioma

Marker genes (1):
- Olig2 (oligodendrocyte transcription factor 2): experiment (PMID 34399888)
